Organism: Mus musculus
Source: miEAA, GO Annotations indirect mature

microRNAs (23):
- mmu-miR-124-3p
- mmu-miR-124-5p
- mmu-miR-129-1-3p
- mmu-miR-129-2-3p
- mmu-miR-181a-5p
- mmu-miR-184-3p
- mmu-miR-1896
- mmu-miR-3059-5p
- mmu-miR-3064-5p
- mmu-miR-3073a-5p
- mmu-miR-3085-3p
- mmu-miR-30e-5p
- mmu-miR-324-3p
- mmu-miR-340-5p
- mmu-miR-344d-3p
- mmu-miR-344e-3p
- mmu-miR-410-3p
- mmu-miR-425-5p
- mmu-miR-433-3p
- mmu-miR-470-5p
- mmu-miR-686
- mmu-miR-7b-5p
- mmu-miR-9-5p

microRNA set: protein metabolic process (GO:0019538)
